peeling skin syndrome 2
Xenopus tropicalis, Alliance of Genome Resources disease annotations

A peeling skin syndrome that has material basis in homozygous or compound heterozygous mutation in the TGM5 gene on chromosome 15q15.2.

Identifier: DOID:0070521
Synonyms: acral peeling skin syndrome; APSS; peeling skin syndrome, acral type; PSS2; TGM5-RELATED CONDITION; TGM5-RELATED DISORDERS
Parent terms: is a peeling skin syndrome
Evidence codes: IEA electronic annotation

Associated genes (1):
- tgm5 (transglutaminase 5): implicated via orthology, IEA based on TGM5 (Hsa)
